GO term: dipeptidase activity
Species: Escherichia coli K-12
Database: Gene Ontology annotations
Description: Catalysis of the hydrolysis of a dipeptide.
Identifier: GO:0016805
Parent terms: is a exopeptidase activity
Child terms with annotated genes: metallodipeptidase activity (2); proline dipeptidase activity (1); D-Ala-D-Ala dipeptidase activity (1)
Aspect: molecular function
Evidence codes: IBA biological aspect of ancestor; IDA direct assay; IEA electronic annotation; IMP mutant phenotype

Genes annotated directly (6):
- abgA (p-aminobenzoyl-glutamate hydrolase subunit A): enables, IBA
- pepE (peptidase E): enables, IEA
- abgB (p-aminobenzoyl-glutamate hydrolase subunit B): enables, IBA
- pepD (peptidase D): enables, IMP PMID:355237; IEA
- pepQ (Xaa-Pro dipeptidase): enables, IDA PMID:15313226; IMP PMID:355237; IEA
- ddpX (D-alanyl-D-alanine dipeptidase): enables, IEA
